Organism: Macaca mulatta
Source: Gene Ontology annotations
Aspect: biological process
Evidence codes: IBA biological aspect of ancestor; IEA electronic annotation

Genes annotated directly (1):
- UBIAD1 (UbiA prenyltransferase domain containing 1): involved in, IBA; IEA

GO term: vitamin K biosynthetic process
The chemical reactions and pathways resulting in the formation of any of the forms of vitamin K, quinone-derived vitamins which are involved in the synthesis of blood-clotting factors in mammals.
Identifier: GO:0042371
Synonyms: vitamin K anabolism; vitamin K biosynthesis; vitamin K formation; vitamin K synthesis
Parent terms: is a ketone biosynthetic process; is a fat-soluble vitamin biosynthetic process; is a vitamin K metabolic process
